Hsp70 protein binding
Homo sapiens, Harmonizome dataset GO Molecular Function Annotations 2023

Interacting selectively and non-covalently with Hsp70 proteins, any of a group of heat shock proteins around 70kDa in size. (Gene Ontology, GO_0030544)

Link: http://amigo.geneontology.org/amigo/term/GO:0030544
Set type: molecular function
Association: gene-molecular function associations from curated gene annotations
Measurement: association by literature curation

Genes (35):
CYP1A1, CYP2E1, DNAJA1, DNAJB1, DNAJB12, DNAJB14, DNAJB2, DNAJC10, DNAJC18, DNAJC2, DNAJC8, DRC9, ERN1, FICD, GPR37, HDAC8, HIKESHI, METTL21A, MVD, NOD2, PACRG, PGLYRP1, PPEF2, PPID, PRKN,
RNF207, RPS3, SACS, SNCA, SPN, ST13, ST13P5, STUB1, TSC1, TTC4
